# GOBP_AGGRESSIVE_BEHAVIOR

Organism: Homo sapiens
Source: MSigDB 2026.2.Hs, GO biological process

aggressive behavior

Members (6):
- UCN3 (urocortin 3)
- AVPR1A (arginine vasopressin receptor 1A)
- TACR1 (tachykinin receptor 1)
- CRHBP (corticotropin releasing hormone binding protein)
- OXT (oxytocin/neurophysin I prepropeptide)
- AVP (arginine vasopressin)

Exact source: GO:0002118
